Structure: lung (part 5 of 12)
Species: Mus musculus
Database: Alliance of Genome Resources curated wild-type expression
Identifier: EMAPA:16728
Parent terms: is a organ; part of respiratory system
Child terms with annotated genes: left lung (367); right lung (359); alveolar system (180); lobar bronchus (171); bronchiole (247); lung epithelium (694); lung mesenchyme (456); lung vascular element (201); lung connective tissue (14); lung parenchyma (38); lung rudiment (32); lung lobe (11)
Aspect: anatomical structure
Further genes annotated only to more specific terms: 311

Genes expressed here, continued:
- Fuca1: (TS22, RNA in situ) PMID:14681479
- Fuca2: (TS22, RNA in situ) PMID:14681479
- Furin: (TS28, knock-in reporter) PMID:24194600; (TS28, RT-PCR) PMID:18664504
- Fus: (TS28, western) PMID:11422378; (TS28, knock-in reporter) PMID:24194600
- Fxn: (TS22, RNA in situ) PMID:9241270; (TS28, northern) PMID:9241270
- Fxr1: (TS28, RT-PCR) PMID:32328638
- Fxyd1: (TS28, northern) PMID:11410367
- Fxyd2: (TS28, RT-PCR) PMID:11526196
- Fxyd5: (TS28, northern) PMID:9032278
- Fyn: (TS28, northern) PMID:8570184; (TS22, RNA in situ) PMID:14681479
- Fzd1: (TS28, knock-in reporter); (TS24, RNA in situ) PMID:15226823; 3 more
- Fzd10: (TS28, RT-PCR)
- Fzd2: (TS23, RNA in situ) PMID:21267068; (TS26, northern) PMID:10903145; 11 more
- Fzd3 (frizzled class receptor 3): (TS22, RNA in situ) PMID:14681479; (TS23, RNA in situ) PMID:21267068
- Fzd4: (TS22, RNA in situ) PMID:14681479; (TS28, knock-in reporter) PMID:24194600; 1 more
- Fzd5: (TS17, RNA in situ) PMID:10559494; (TS15, RNA in situ) PMID:10559494; 2 more
- Fzd6 (frizzled class receptor 6): (TS23, RNA in situ) PMID:21267068; (TS28, RT-PCR); 1 more
- Fzd7: (TS19, RNA in situ) PMID:18364260; (TS22, RNA in situ) PMID:14681479; 1 more
- Fzd8: (TS22, RNA in situ) PMID:17953485; (TS22, RNA in situ) PMID:14681479; 3 more
- Fzd9: (TS24, RNA in situ) PMID:15226823; (TS28, northern) PMID:10198163
- Fzr1: (TS28, knock-in reporter) PMID:24194600
- G3bp1: (TS22, RNA in situ) PMID:14681479
- G6pc3: (TS22, RNA in situ) PMID:14681479
- G6pdx: (TS28, RT-PCR) PMID:9169132
- Gaa: (TS28, northern) PMID:10233847; (TS22, RNA in situ) PMID:14681479; 1 more
- Gab1: (TS28, northern) PMID:8906793; (TS28, western) PMID:30154213
- Gabarapl2: (TS28, knock-in reporter) PMID:24194600
- Gabbr1: (TS28, RT-PCR); (TS28, knock-in reporter)
- Gabpa: (TS28, western) PMID:1340465; (TS28, RT-PCR) PMID:15656975; 5 more
- Gabpb1: (TS28, northern) PMID:15656975; (TS28, RT-PCR) PMID:15656975
- Gabra3: (TS28, RT-PCR)
- Gabra4: (TS28, RT-PCR)
- Gabrb1: (TS22, RNA in situ) PMID:14681479; (TS22, RNA in situ) PMID:17953485
- Gabrd: (TS23, RNA in situ) PMID:21267068
- Gabrp: (TS28, RT-PCR)
- Gabrq: (TS28, RT-PCR)
- Gad1 (glutamate decarboxylase 1): (TS28, RT-PCR) PMID:25322942; (TS28, RT-PCR)
- Gad2: (TS28, RT-PCR)
- Gadd45g: (TS22, RNA in situ) PMID:14681479
- Gal: (TS28, knock-in reporter) PMID:24194600; (TS28, RT-PCR)
- Galk1: (TS22, RNA in situ) PMID:14681479; (TS23, RNA in situ) PMID:10915771
- Galk2 (galactokinase 2): (TS22, RNA in situ) PMID:14681479
- Galnt1: (TS23, RNA in situ) PMID:21267068; (TS22, RNA in situ) PMID:11278534; 1 more
- Galnt13 (polypeptide N-acetylgalactosaminyltransferase 13): (TS27, RT-PCR) PMID:27629416
- Galnt17: (TS22, RNA in situ) PMID:14681479
- Galnt18: (TS22, RNA in situ) PMID:14681479
- Galnt3 (polypeptide N-acetylgalactosaminyltransferase 3): (TS22, RNA in situ) PMID:14681479; (TS22, RNA in situ) PMID:11159923
- Galnt7: (TS22, RNA in situ) PMID:14681479
- Gan (giant axonal neuropathy): (TS22, RNA in situ) PMID:14681479; (TS28, western) PMID:21486449
- Ganab (alpha glucosidase 2 alpha neutral subunit): (TS22, RNA in situ) PMID:14681479
- Gapdh: (TS19, RT-PCR) PMID:25723738; (TS19, RT-PCR) PMID:19998061; 19 more
- Garre1: (TS23, RNA in situ) PMID:21267068
- Gars1: (TS22, RNA in situ) PMID:14681479
- Gart: (TS22, RNA in situ) PMID:12466854; (TS22, RNA in situ) PMID:14681479; 1 more
- Gas1: (TS20, RNA in situ) PMID:11356029; (TS22, RNA in situ) PMID:11356029; 2 more
- Gas2: (TS21, immunohistochemistry) PMID:10049561
- Gas5: (TS27, RT-PCR) PMID:16869965; (TS22, RNA in situ) PMID:14681479
- Gask1b: (TS22, RNA in situ) PMID:18956345
- Gata1: (TS22, RNA in situ) PMID:14681479
- Gata2: (TS28, knock-in reporter) PMID:16461905; (TS22, RNA in situ) PMID:14681479; 1 more
- Gata3un: (TS28, RT-PCR) PMID:28819115
- Gata4: (TS28, knock-in reporter) PMID:30530745; (TS28, RT-PCR) PMID:20041118; 1 more
- Gata5 (GATA binding protein 5): (TS28, knock-in reporter) PMID:24194600; (TS28, northern) PMID:9119112; 1 more
- Gata6: (TS21, RNA in situ) PMID:8660897; (TS22, RT-PCR) PMID:23028652; 10 more
- Gata6os: (TS20, RT-PCR) PMID:24939938; (TS28, RT-PCR) PMID:24939938
- Gatad1: (TS28, northern) PMID:12062807
- Gatd3a: (TS28, RT-PCR) PMID:12466854
- Gba1 (glucosylceramidase beta 1): (TS28, northern) PMID:11749048; (TS28, RNA in situ) PMID:11749048; 1 more
- Gba2: (TS24, RNA in situ) PMID:15226823
- Gbp10: (TS23, RNA in situ) PMID:21267068
- Gbp2 (guanylate binding protein 2): (TS22, RNA in situ) PMID:14681479
- Gbp6: (TS23, RNA in situ) PMID:21267068
- Gc: (TS28, knock-in reporter) PMID:24194600
- Gcat: (TS22, RNA in situ) PMID:14681479
- Gcdh: (TS28, RT-PCR)
- Gcgr: (TS28, RT-PCR) PMID:8156917; (TS26, RT-PCR) PMID:8156917
- Gch1: (TS22, RNA in situ) PMID:14681479
- Gck: (TS22, RNA in situ) PMID:17626619; (TS28, RT-PCR)
- Gclc (glutamate-cysteine ligase, catalytic subunit): (TS24, immunohistochemistry) PMID:11933164; (TS24, RNA in situ) PMID:11933164; 3 more
- Gclm: (TS22, RNA in situ) PMID:11933164; (TS24, RNA in situ) PMID:11933164
- Gcn1: (TS26, RT-PCR) PMID:32324833
- Gcnt1 (glucosaminyl (N-acetyl) transferase 1, core 2): (TS23, RNA in situ) PMID:21267068; (TS22, RNA in situ) PMID:14681479
- Gcsam: (TS28, RT-PCR)
- Gcsh: (TS22, RNA in situ) PMID:14681479
- Gdap2: (TS28, northern) PMID:10217254
- Gde1: (TS26, northern) PMID:41213800
- Gdf10: (TS26, RT-PCR) PMID:37406975
- Gdf15: (TS28, RT-PCR) PMID:10524241
- Gdf3: (TS28, northern) PMID:12787504
- Gdi1: (TS22, northern) PMID:7543319; (TS28, northern) PMID:7543319
- Gdi2: (TS22, northern) PMID:7543319; (TS28, northern) PMID:7543319; 1 more
- Gdnf: (TS28, RT-PCR)
- Gemin2: (TS20, RT-PCR) PMID:19998061; (TS19, RT-PCR) PMID:19998061; 1 more
- Get1: (TS28, knock-in reporter) PMID:24194600
- Get3: (TS23, RNA in situ) PMID:21267068
- Gfi1: (TS24, immunohistochemistry) PMID:12441305; (TS23, RNA in situ) PMID:12441305
- Gfod1: (TS28, knock-in reporter) PMID:24194600
- Gfod2: (TS28, knock-in reporter) PMID:24194600; (TS28, RT-PCR) PMID:15537664
- Gfpt1: (TS22, RNA in situ) PMID:14681479; (TS28, knock-in reporter) PMID:24194600
- Gfra1: (TS20, RNA in situ) PMID:28705898; (TS23, RNA in situ) PMID:28705898
- Gfra2: (TS28, northern) PMID:9452475
- Gfra4: (TS27, RNA in situ) PMID:10860579; (TS20, RNA in situ) PMID:10860579; 1 more
- Gga1: (TS28, RT-PCR) PMID:22291915; (TS28, western) PMID:22291915
- Gga2: (TS28, RT-PCR) PMID:22291915; (TS28, western) PMID:22291915
- Gga3 (golgi associated, gamma adaptin ear containing, ARF binding protein 3): (TS28, RT-PCR) PMID:22291915; (TS28, western) PMID:22291915
- Ggnbp2: (TS28, RT-PCR) PMID:8842733
- Ggps1 (geranylgeranyl diphosphate synthase 1): (TS20, RT-PCR) PMID:29444209; (TS20, western) PMID:29444209
- Ghitm: (TS22, RNA in situ) PMID:14681479; (TS28, northern) PMID:16412389
- Ghr (growth hormone receptor): (TS28, RNase protection) PMID:7835269; (TS28, RT-PCR); 1 more
- Ghrh: (TS22, RNA in situ) PMID:14681479; (TS28, RT-PCR)
- Gigyf1: (TS28, northern) PMID:12771153
- Gigyf2: (TS26, western) PMID:22751931; (TS28, northern) PMID:12771153
- Gimap8: (TS28, knock-in reporter) PMID:24194600
- Gins1: (TS22, RNA in situ) PMID:14681479
- Gipc1 (GIPC PDZ domain containing family, member 1): (TS28, western) PMID:10318831; (TS28, northern) PMID:10318831; 3 more
- Gipc2: (TS28, western) PMID:10318831; (TS27, western) PMID:10318831; 1 more
- Gipc3: (TS28, RT-PCR) PMID:11836631
- Gja1: (TS24, RT-PCR) PMID:26517044; (TS24, RT-PCR) PMID:16720372; 16 more
- Gja10 (gap junction protein, alpha 10): (TS28, northern) PMID:10329667
- Gjb1 (gap junction protein, beta 1): (TS28, nuclease S1) PMID:2060697
- Gjb2: (TS27, nuclease S1) PMID:2060697; (TS28, nuclease S1) PMID:2060697
- Gjc1: (TS27, knock-in reporter) PMID:15466892; (TS28, knock-in reporter) PMID:24194600
- Gjd4: (TS24, RT-PCR) PMID:15466892; (TS24, western) PMID:15466892
- Gk: (TS28, northern) PMID:15845384
- Gla: (TS28, RT-PCR)
- Glb1: (TS22, RNA in situ) PMID:14681479
- Glcci1: (TS24, RNA in situ) PMID:15226823
- Glce: (TS22, RNA in situ) PMID:14681479
- Gldn: (TS28, RT-PCR) PMID:12642876
- Glg1: (TS28, northern) PMID:20023171
- Gli1: (TS22, RNA in situ) PMID:30728831; (TS22, RNA in situ) PMID:9731531; 19 more
- Gli2: (TS23, northern) PMID:9268579; (TS24, northern) PMID:9268579; 5 more
- Gli3: (TS22, western) PMID:32317081; (TS20, western) PMID:15136151; 7 more
- Glipr2: (TS28, RT-PCR) PMID:33222586
- Glis1: (TS28, RT-PCR) PMID:21654807
- Glis3: (TS22, RNA in situ) PMID:14500813; (TS28, northern) PMID:14500813
- Glmn: (TS28, RNA in situ) PMID:15053987
- Glmp: (TS28, northern) PMID:11444019
- Glod5: (TS23, RNA in situ) PMID:21267068
- Glp1r: (TS28, RT-PCR) PMID:8156917; (TS26, RT-PCR) PMID:8156917; 1 more
- Glrb: (TS22, RNA in situ) PMID:14681479
- Glrx2: (TS22, RNA in situ) PMID:14681479
- Glrx3: (TS28, northern) PMID:21575136
- Glud1: (TS22, RNA in situ) PMID:14681479
- Glul: (TS22, RNA in situ) PMID:14681479
- Gm11837: (TS28, RT-PCR) PMID:29716997
- Gm12295: (TS23, RNA in situ) PMID:21267068
- Gm12678: (TS28, RT-PCR) PMID:29716997
- Gm12680: (TS28, RT-PCR) PMID:29716997
- Gm12962 (predicted gene 12962): (TS28, RT-PCR) PMID:29716997
- Gm12999: (TS28, RT-PCR) PMID:29716997
- Gm13855: (TS28, RT-PCR) PMID:29716997
- Gm15318: (TS28, RT-PCR) PMID:29716997
- Gm16010: (TS28, RT-PCR) PMID:29716997
- Gm16163: (TS28, RT-PCR) PMID:29716997
- Gm16310: (TS28, RT-PCR) PMID:29716997
- Gm16434: (TS23, RNA in situ) PMID:21267068
- Gm17501: (TS28, RT-PCR) PMID:29716997
- Gm19656: (TS28, RT-PCR) PMID:34861058
- Gm20186: (TS22, RNA in situ) PMID:14681479
- Gm20544: (TS28, RT-PCR) PMID:36134711
- Gm20634: (TS28, RT-PCR) PMID:29716997
- Gm26922: (TS27, northern) PMID:19264764
- Gm2a: (TS28, northern) PMID:7713516
- Gm30263: (TS28, RT-PCR) PMID:23040067
- Gm3099: (TS23, RNA in situ) PMID:21267068
- Gm40264: (TS28, RT-PCR) PMID:28335007
- Gm41584 (predicted gene, 41584): (TS28, RT-PCR) PMID:23040067
- Gm43190: (TS28, RT-PCR) PMID:29716997
- Gm44934: (TS28, RT-PCR) PMID:34861058
- Gm45188: (TS28, RT-PCR) PMID:34861058
- Gm4755: (TS23, RNA in situ) PMID:21267068
- Gm5648: (TS23, RNA in situ) PMID:21267068
- Gm6676 (predicted gene 6676): (TS23, RNA in situ) PMID:21267068
- Gm773: (TS28, RT-PCR) PMID:34326397
- Gmcl1: (TS28, northern) PMID:10448096
- Gmds: (TS22, RNA in situ) PMID:14681479
- Gmfb: (TS28, northern) PMID:11435704
- Gmfg: (TS28, northern) PMID:16873721
- Gmnn: (TS23, RNA in situ) PMID:21267068; (TS28, western) PMID:16924111; 1 more
- Gmppa: (TS28, northern) PMID:24035193
- Gmppb (GDP-mannose pyrophosphorylase B): (TS22, RNA in situ) PMID:14681479
- Gmpr2: (TS22, RNA in situ) PMID:14681479
- Gmps: (TS22, RNA in situ) PMID:14681479
- Gna14: (TS23, RNA in situ) PMID:21267068
- Gnai2: (TS24, RNA in situ) PMID:15226823; (TS22, RNA in situ) PMID:14681479
- Gnao1: (TS28, western) PMID:10480904; (TS28, knock-in reporter) PMID:24194600
- Gnb1: (TS28, RT-PCR); (TS27, RT-PCR) PMID:20186915
- Gnb1l: (TS28, RT-PCR) PMID:14614146
- Gnb2 (guanine nucleotide binding protein (G protein), beta 2): (TS27, RT-PCR) PMID:20186915
- Gnb3: (TS27, RT-PCR) PMID:20186915
- Gnb4: (TS27, RT-PCR) PMID:20186915
- Gnb5: (TS27, RT-PCR) PMID:20186915
- Gne: (TS25, immunohistochemistry) PMID:10103025; (TS22, RNA in situ) PMID:14681479; 3 more
- Gnmt: (TS26, RT-PCR) PMID:17901120; (TS28, RT-PCR) PMID:15939374
- Gnpat: (TS22, RNA in situ) PMID:14681479
- Gnpda1: (TS28, northern) PMID:10964516
- Gnpda2 (glucosamine-6-phosphate deaminase 2): (TS28, knock-in reporter) PMID:24194600
- Gnpnat1: (TS22, RNA in situ) PMID:14681479; (TS28, northern) PMID:10777580
- Gnptg: (TS28, RT-PCR) PMID:15716021
- Golga2: (TS24, immunohistochemistry) PMID:23028652
- Golga4: (TS22, RNA in situ) PMID:14681479
- Golga5: (TS21, western) PMID:28509431
- Gosr2: (TS28, knock-in reporter) PMID:24194600
- Got1: (TS22, RNA in situ) PMID:14681479
- Got2: (TS22, RNA in situ) PMID:14681479
- Gp9 (glycoprotein 9 platelet): (TS28, knock-in reporter) PMID:24194600
- Gpam: (TS22, RNA in situ) PMID:14681479
- Gpat4 (glycerol-3-phosphate acyltransferase 4): (TS28, northern) PMID:16449762
- Gpc1: (TS28, northern) PMID:7657705; (TS23, RNA in situ) PMID:21267068
- Gpc3: (TS28, northern) PMID:7657705
- Gpc4: (TS23, RNA in situ) PMID:21267068; (TS28, northern) PMID:7657705
- Gpc6: (TS21, RNA in situ) PMID:10480909
- Gpd2: (TS22, RNA in situ) PMID:14681479
- Gpi1: (TS22, RNA in situ) PMID:17626619; (TS22, RNA in situ) PMID:14681479
- Gpr101 (G protein-coupled receptor 101): (TS22, RNA in situ) PMID:14681479
- Gpr137b: (TS28, knock-in reporter) PMID:24194600
- Gpr139: (TS28, RT-PCR) PMID:16378626
- Gpr142: (TS28, RT-PCR) PMID:16378626
- Gpr151: (TS28, RT-PCR)
- Gpr155: (TS28, RT-PCR) PMID:20537985
- Gpr19: (TS28, RT-PCR)
- Gpr20: (TS28, knock-in reporter) PMID:24194600
- Gpr34: (TS28, RT-PCR) PMID:16338117
- Gpr37: (TS28, RT-PCR); (TS28, RT-PCR) PMID:28341812
- Gpr6: (TS28, northern) PMID:14592418
- Gpr65: (TS28, RT-PCR)
- Gpr83: (TS28, RT-PCR)
- Gpr87: (TS28, knock-in reporter) PMID:24194600
- Gpr88: (TS22, RNA in situ) PMID:14681479
- Gprc5a: (TS23, RNA in situ) PMID:21267068; (TS28, northern) PMID:15677768; 5 more
- Gprc5b: (TS28, RT-PCR) PMID:15677768; (TS27, RT-PCR) PMID:15677768; 5 more
- Gprc5c (G protein-coupled receptor, family C, group 5, member C): (TS20, northern) PMID:15677768; (TS28, northern) PMID:15677768; 7 more
- Gprc5d: (TS24, RT-PCR) PMID:15677768; (TS28, RT-PCR) PMID:15677768; 4 more
- Gprc6a: (TS28, RT-PCR) PMID:19103720; (TS28, RT-PCR) PMID:15816861; 1 more
- Gprin3: (TS22, RNA in situ) PMID:30728831
- Gps1: (TS28, northern) PMID:15183309; (TS28, western) PMID:15183309
- Gpsm2: (TS28, northern) PMID:12571286
- Gpt: (TS22, RNA in situ) PMID:14681479
- Gpt2: (TS22, RNA in situ) PMID:14681479
- Gpx1: (TS24, northern) PMID:8165054; (TS25, northern) PMID:8165054; 18 more
- Gpx2: (TS22, RNA in situ) PMID:14681479; (TS26, RT-PCR) PMID:22326323; 5 more
- Gpx3: (TS28, RT-PCR) PMID:22326323; (TS28, northern) PMID:9508085; 6 more
- Gpx4: (TS28, western) PMID:25313597; (TS22, RNA in situ) PMID:14681479; 20 more
- Gpx6: (TS22, RNA in situ) PMID:14681479
- Gpx7: (TS22, RNA in situ) PMID:14681479
- Gpx8: (TS22, RNA in situ) PMID:14681479
- Gramd1c: (TS28, knock-in reporter) PMID:24194600
- Grap: (TS28, RT-PCR) PMID:30610177
- Grb10 (growth factor receptor bound protein 10): (TS22, immunohistochemistry) PMID:12829789; (TS22, knock-in reporter) PMID:12829789; 1 more
- Grb14: (TS22, immunohistochemistry) PMID:39343875
- Grb2: (TS28, RT-PCR); (TS28, northern) PMID:7689150
- Grb7: (TS22, immunohistochemistry) PMID:39343875; (TS28, northern) PMID:1409582; 2 more
- Grcc10: (TS28, knock-in reporter) PMID:24194600
- Grem2: (TS23, RNA in situ) PMID:21267068
- Grhl1: (TS25, RNA in situ) PMID:16831572; (TS23, RNA in situ) PMID:16831572
- Grhl2: (TS23, RNA in situ) PMID:16831572; (TS25, RNA in situ) PMID:16831572; 5 more
- Grhl3: (TS23, RNA in situ) PMID:16831572; (TS22, RNA in situ) PMID:30728831
- Gria1: (TS28, RT-PCR)
- Gria2: (TS28, RT-PCR)
- Grid1: (TS28, RT-PCR)
- Grik5: (TS28, RT-PCR); (TS28, knock-in reporter); 1 more
- Grin1: (TS22, RNA in situ) PMID:14681479; (TS22, RNA in situ) PMID:17953485
- Grin2b: (TS28, RT-PCR)
- Grin2c: (TS28, RT-PCR)
- Grk2: (TS19, RNA in situ) PMID:11044616
- Grk5: (TS28, northern) PMID:10506199; (TS28, knock-in reporter); 1 more
- Grk6: (TS28, northern) PMID:10506199
- Grm3: (TS28, RT-PCR)
- Grp: (TS21, RT-PCR) PMID:7753811; (TS21, RT-PCR) PMID:12959933; 17 more
- Grpr: (TS25, RT-PCR) PMID:12959933; (TS25, RT-PCR) PMID:7753811; 15 more
- Grsf1: (TS20, RT-PCR) PMID:18593884; (TS26, RT-PCR) PMID:18593884; 7 more
- Grtp1: (TS28, RT-PCR) PMID:11564724; (TS28, northern) PMID:11564724
- Gsc: (TS22, RNA in situ) PMID:14681479
- Gsdmd: (TS28, northern) PMID:17350798
- Gsdme: (TS28, northern) PMID:8649829; (TS28, RT-PCR)
- Gsk3b: (TS28, knock-in reporter); (TS23, RNA in situ) PMID:21267068; 4 more
- Gskip: (TS28, western) PMID:26582204; (TS26, western) PMID:26582204; 3 more
- Gsn: (TS22, RNA in situ) PMID:14681479; (TS25, western) PMID:9819354; 5 more
- Gsr: (TS23, RNA in situ) PMID:21267068
- Gsta1: (TS22, RNA in situ) PMID:14681479
- Gsta13: (TS22, RNA in situ) PMID:14681479
- Gsta2 (glutathione S-transferase, alpha 2 (Yc2)): (TS22, RNA in situ) PMID:14681479
- Gsta4: (TS22, RNA in situ) PMID:14681479; (TS23, RNA in situ) PMID:21267068
- Gstm2: (TS22, RNA in situ) PMID:14681479
- Gstm5: (TS22, RNA in situ) PMID:14681479
- Gstm6: (TS21, RT-PCR) PMID:19098141
- Gsto2: (TS22, RNA in situ) PMID:14681479
- Gstp1: (TS22, RNA in situ) PMID:14681479
- Gstp2: (TS22, RNA in situ) PMID:14681479
- Gstt2: (TS28, RT-PCR)
- Gstt3: (TS22, RNA in situ) PMID:30728831; (TS23, RNA in situ) PMID:21267068
- Gstz1: (TS22, RNA in situ) PMID:14681479
- Gsx1: (TS22, RNA in situ) PMID:14681479; (TS28, RT-PCR)
- Gtf2a1: (TS28, RT-PCR) PMID:16412700
- Gtf2e1 (general transcription factor II E, polypeptide 1 (alpha subunit)): (TS22, RNA in situ) PMID:14681479
- Gtf2h2: (TS22, RNA in situ) PMID:14681479; (TS23, RNA in situ) PMID:21267068
- Gtf2i: (TS28, RT-PCR) PMID:19111598; (TS24, immunohistochemistry) PMID:20642858; 3 more
- Gtf2ird1: (TS15, immunohistochemistry) PMID:12971990; (TS28, northern) PMID:10861001; 12 more
- Gtf3c2: (TS22, RNA in situ) PMID:14681479
- Gtpbp10: (TS28, knock-in reporter) PMID:24194600
- Gtsf1l: (TS28, RT-PCR) PMID:17919994
- Guca2a: (TS23, RNA in situ) PMID:21267068
- Gucy1a1: (TS23, RNA in situ) PMID:21267068; (TS22, RNA in situ) PMID:14681479
- Gucy1b1: (TS22, RNA in situ) PMID:14681479; (TS23, RNA in situ) PMID:21267068
- Gucy2g: (TS28, RT-PCR) PMID:14713286
- Guk1: (TS22, RNA in situ) PMID:14681479
- Gusb: (TS22, RNA in situ) PMID:14681479
- Gyg1: (TS22, RNA in situ) PMID:14681479
- Gys1: (TS22, RNA in situ) PMID:14681479
- Gzf1: (TS28, northern) PMID:14522971
- Gzmk: (TS28, RT-PCR) PMID:10407175
- H13: (TS20, RT-PCR) PMID:24063864; (TS23, RNA in situ) PMID:24063864; 5 more
- H19: (TS27, northern) PMID:11923202; (TS28, northern) PMID:1811930; 3 more
- H1f10: (TS17, immunohistochemistry) PMID:28766996; (TS23, RNA in situ) PMID:21267068
- H2-Ab1: (TS26, RT-PCR) PMID:17901120; (TS28, RT-PCR) PMID:31202927
- H2-D1: (TS28, RT-PCR) PMID:18416856; (TS28, RT-PCR)
- H2-DMa: (TS28, RT-PCR)
- H2-DMb1: (TS28, RT-PCR)
- H2-Eb1: (TS26, RT-PCR) PMID:17901120
- H2-K1 (histocompatibility 2, K1, K region): (TS28, RT-PCR) PMID:18416856
- H2-M2: (TS28, RT-PCR) PMID:18416856
- H2-M3: (TS28, RT-PCR) PMID:18416856
- H2-Q: (TS28, northern) PMID:12051830
- H2-Q1: (TS28, RT-PCR) PMID:18416856
- H2-Q10: (TS28, RT-PCR) PMID:18416856
- H2-Q2: (TS28, RT-PCR) PMID:18416856
- H2-Q4: (TS28, RT-PCR) PMID:18416856
- H2-Q5: (TS28, RT-PCR) PMID:18416856
- H2-Q6: (TS28, RT-PCR) PMID:18416856
- H2-Q7: (TS28, RT-PCR) PMID:18416856
- H2-T10: (TS23, RNA in situ) PMID:21267068
- H2-T11-ps: (TS28, RT-PCR) PMID:18416856
- H2-T13: (TS23, RNA in situ) PMID:21267068
- H2-T22: (TS23, RNA in situ) PMID:21267068; (TS28, RT-PCR) PMID:18416856
- H2-T23: (TS28, RT-PCR) PMID:18416856
- H2-T24: (TS28, RT-PCR) PMID:18416856
- H2-T27: (TS28, RT-PCR) PMID:18416856
- H2ax: (TS22, immunohistochemistry) PMID:27798842
- H2bc4: (TS22, RNA in situ) PMID:14681479; (TS28, RT-PCR) PMID:12466854
- H3c14: (TS25, RT-PCR) PMID:21408140
- H3c2: (TS28, RT-PCR) PMID:26159997
- H3c6: (TS28, RT-PCR) PMID:26159997
- H3c8: (TS25, RT-PCR) PMID:21408140
- H3f3a: (TS28, RT-PCR) PMID:26159997; (TS21, RNA in situ) PMID:9415489
- H3f3b: (TS28, RT-PCR) PMID:26159997; (TS28, knock-in reporter) PMID:24194600
- H4c1: (TS28, RT-PCR) PMID:21605641; (TS27, RT-PCR) PMID:21605641
- H4c11: (TS28, RT-PCR) PMID:21605641; (TS27, RT-PCR) PMID:21605641
- H4c12: (TS28, RT-PCR) PMID:21605641; (TS27, RT-PCR) PMID:21605641
- H4c14: (TS28, RT-PCR) PMID:21605641; (TS27, RT-PCR) PMID:21605641
- H4c16: (TS26, RT-PCR) PMID:25723738; (TS20, RT-PCR) PMID:25723738; 8 more
- H4c17: (TS27, RT-PCR) PMID:21605641; (TS28, RT-PCR) PMID:21605641
- H4c2 (H4 clustered histone 2): (TS28, RT-PCR) PMID:21605641; (TS27, RT-PCR) PMID:21605641
- H4c3: (TS27, RT-PCR) PMID:21605641; (TS28, RT-PCR) PMID:21605641
- H4c4: (TS27, RT-PCR) PMID:21605641; (TS28, RT-PCR) PMID:21605641
- H4c6: (TS28, RT-PCR) PMID:21605641; (TS27, RT-PCR) PMID:21605641
- H4c8 (H4 clustered histone 8): (TS28, RT-PCR) PMID:21605641; (TS27, RT-PCR) PMID:21605641
- H4c9: (TS28, RT-PCR) PMID:21605641; (TS27, RT-PCR) PMID:21605641
- Hacd1: (TS28, RT-PCR) PMID:26160855
- Hacd3: (TS21, RT-PCR) PMID:17431699
- Hacl1: (TS28, knock-in reporter) PMID:24194600
- Hadh (hydroxyacyl-Coenzyme A dehydrogenase): (TS23, RNA in situ) PMID:21267068; (TS28, RT-PCR)
- Hadha: (TS22, RNA in situ) PMID:14681479
- Hagh: (TS22, RNA in situ) PMID:14681479
- Haghl: (TS22, RNA in situ) PMID:14681479
- Hamp: (TS28, RT-PCR) PMID:18664504
- Hand1: (TS22, RNA in situ) PMID:14681479
- Hand2: (TS28, RT-PCR) PMID:31273086
- Hand2os1: (TS28, RT-PCR) PMID:31273086
- Hap1: (TS22, RNA in situ) PMID:14681479
- Hars1: (TS28, RT-PCR); (TS22, RNA in situ) PMID:14681479
- Hars2: (TS23, RNA in situ) PMID:21267068
- Has2: (TS21, RNA in situ) PMID:16458617; (TS28, northern) PMID:8798545
- Hat1 (histone aminotransferase 1): (TS27, immunohistochemistry) PMID:23754951; (TS23, RNA in situ) PMID:21267068
- Haus6: (TS22, RNA in situ) PMID:14681479
- Havcr1: (TS20, RT-PCR) PMID:24316337
- Havcr2: (TS20, RT-PCR) PMID:24316337
- Hba (hemoglobin alpha chain complex): (TS28, northern) PMID:8838797
- Hbb-bh2: (TS28, knock-in reporter) PMID:24194600
- Hbb-bt: (TS26, RT-PCR) PMID:27914912
- Hbegf: (TS28, RT-PCR) PMID:18069687; (TS26, RT-PCR) PMID:18069687; 5 more
- Hbp1 (high mobility group box transcription factor 1): (TS23, RNA in situ) PMID:21267068
- Hbq1a: (TS28, knock-in reporter) PMID:24194600
- Hbs1l: (TS28, western) PMID:30707697
- Hc: (TS28, knock-in reporter) PMID:24194600
- Hccs: (TS28, RT-PCR)
- Hcrtr1: (TS28, RT-PCR); (TS28, RT-PCR) PMID:15256537
- Hcrtr2: (TS28, RT-PCR) PMID:15256537
- Hdac1: (TS21, RNA in situ) PMID:20979029
- Hdac10: (TS28, northern) PMID:11677242; (TS28, knock-in reporter) PMID:24194600
- Hdac2: (TS21, RNA in situ) PMID:20979029
- Hdac3: (TS21, RNA in situ) PMID:20979029
- Hdac9: (TS28, RT-PCR) PMID:31202927; (TS28, northern) PMID:11390982
- Hdc: (TS26, RT-PCR) PMID:27914912; (TS28, RT-PCR) PMID:27914912
- Hddc3: (TS23, RNA in situ) PMID:21267068
- Heatr1: (TS23, RNA in situ) PMID:21267068
- Hectd1: (TS28, RT-PCR) PMID:31301385
- Heg1: (TS28, knock-in reporter) PMID:24194600
- Helz2: (TS22, RNA in situ) PMID:14681479
- Hemgn: (TS28, knock-in reporter) PMID:24194600
- Hemk2 (HemK methyltransferase 2, ETF1 glutamine and histone H4 lysine): (TS28, RT-PCR) PMID:12466854
- Hepacam: (TS22, RNA in situ) PMID:17953485; (TS22, RNA in situ) PMID:14681479
- Herpud2: (TS28, knock-in reporter) PMID:24194600
- Hes1: (TS26, RT-PCR) PMID:35682694; (TS23, RNA in situ) PMID:21267068; 1 more
- Hes3: (TS22, RNA in situ) PMID:14681479
- Hes6: (TS22, RNA in situ) PMID:14681479
- Hexb: (TS28, northern) PMID:7918686
- Hey1: (TS28, northern) PMID:10588864; (TS28, northern) PMID:10860664
- Hey2: (TS22, RT-PCR) PMID:16894625; (TS28, northern) PMID:10860664; 2 more
- Heyl (hairy/enhancer-of-split related with YRPW motif-like): (TS28, knock-in reporter) PMID:24194600; (TS28, northern) PMID:10588864; 1 more
- Hgd: (TS22, RNA in situ) PMID:14681479
- Hgf: (TS28, RT-PCR); (TS26, RNA in situ) PMID:40118055
- Hgs: (TS28, northern) PMID:7565774; (TS28, western) PMID:26115514; 1 more
- Hhex: (TS20, RNA in situ) PMID:9599004; (TS23, RNA in situ) PMID:9599004
- Hhip: (TS23, RNA in situ) PMID:21267068; (TS28, RT-PCR) PMID:31202927
- Hic1: (TS28, northern) PMID:10072440
- Hif1a: (TS24, RT-PCR) PMID:22094019; (TS25, RT-PCR) PMID:22094019; 33 more
- Hif1an: (TS28, western) PMID:20399150
- Hif3a: (TS25, RT-PCR) PMID:22094019; (TS27, RT-PCR) PMID:22094019; 8 more
- Hikeshi: (TS27, western) PMID:16157679; (TS24, western) PMID:16157679; 6 more
- Hinfp: (TS28, RT-PCR) PMID:21605641; (TS27, RT-PCR) PMID:21605641
- Hint1: (TS28, northern) PMID:9770345; (TS28, western) PMID:9770345
- Hint2: (TS28, RT-PCR) PMID:12748294
- Hint3: (TS28, RT-PCR) PMID:12748294
- Hip1r: (TS28, northern) PMID:10613908; (TS28, western) PMID:10613908
- Hipk2 (homeodomain interacting protein kinase 2): (TS28, RT-PCR) PMID:11798164; (TS28, northern) PMID:11078605; 1 more
- Hira: (TS28, RT-PCR) PMID:14614146; (TS28, RT-PCR) PMID:9063745; 2 more
- Hivep1: (TS27, northern) PMID:10825206
- Hk1: (TS28, western) PMID:32152094; (TS26, RT-PCR) PMID:32152094; 3 more
- Hk2: (TS22, RNA in situ) PMID:30728831; (TS22, RNA in situ) PMID:17626619; 4 more
- Hk3: (TS22, RNA in situ) PMID:17626619
- Hkdc1: (TS22, RNA in situ) PMID:14681479
- Hlf: (TS22, RNA in situ) PMID:14681479
- Hltf: (TS28, knock-in reporter) PMID:22452792; (TS24, knock-in reporter) PMID:22452792
- Hlx: (TS19, RNA in situ) PMID:8901056; (TS20, RNA in situ) PMID:8901056; 2 more
- Hmbs: (TS22, RNA in situ) PMID:14681479; (TS28, knock-in reporter) PMID:24194600
- Hmces: (TS28, RT-PCR) PMID:29020633
- Hmcn1: (TS22, RNA in situ) PMID:34504132
- Hmg20b: (TS28, northern) PMID:10486208
- Hmga1: (TS27, northern) PMID:10767541; (TS24, RNA in situ) PMID:15226823; 4 more
- Hmga2: (TS20, RNA in situ) PMID:9824208; (TS22, RNA in situ) PMID:30728831; 4 more
- Hmgb2 (high mobility group box 2): (TS23, RNA in situ) PMID:21267068
- Hmgcll1: (TS22, RNA in situ) PMID:14681479
- Hmgcs1: (TS22, RNA in situ) PMID:14681479
- Hmgn1: (TS22, RNA in situ) PMID:12466854; (TS22, RNA in situ) PMID:14681479; 1 more
- Hmgn2: (TS28, northern) PMID:9727833
- Hmgn5: (TS28, northern) PMID:10692437
- Hmox1: (TS26, immunohistochemistry) PMID:37480265; (TS26, western) PMID:37480265; 3 more
- Hmox2: (TS26, immunohistochemistry) PMID:37480265; (TS26, western) PMID:37480265; 3 more
- Hnf1aos1: (TS28, RT-PCR) PMID:29716997
- Hnf1b: (TS23, RNA in situ) PMID:21267068; (TS19, RNA in situ) PMID:1685890; 2 more
- Hnf4a: (TS28, RT-PCR) PMID:18803630; (TS28, RT-PCR) PMID:28546511; 1 more
- Hnf4aos: (TS28, RT-PCR) PMID:29716997
- Hnrnpa1: (TS28, western) PMID:28077597; (TS28, RT-PCR) PMID:28077597
- Hnrnpa2b1: (TS28, western) PMID:28077597; (TS28, RT-PCR) PMID:28077597
- Hnrnpd: (TS28, western) PMID:11103939
- Hnrnpdl: (TS22, RNA in situ) PMID:14681479
- Hnrnph1: (TS19, northern) PMID:11404082; (TS21, northern) PMID:11404082
- Hnrnpk: (TS28, northern) PMID:19170760
- Hoatz: (TS26, RT-PCR) PMID:27914912
- Homer1: (TS22, RNA in situ) PMID:14681479
- Homer2: (TS28, RT-PCR) PMID:10493740
- Hopx: (TS26, RT-PCR) PMID:32001436; (TS28, northern) PMID:12297046; 2 more
- Hoxa1 (homeobox A1): (TS22, RT-PCR) PMID:19204410; (TS20, northern) PMID:9415485; 5 more
- Hoxa10 (homeobox A10): (TS27, RT-PCR) PMID:19204410; (TS28, RT-PCR) PMID:19204410; 4 more
- Hoxa11: (TS28, RT-PCR) PMID:19204410; (TS22, RT-PCR) PMID:19204410; 3 more
- Hoxa13 (homeobox A13): (TS22, RT-PCR) PMID:19204410; (TS24, RT-PCR) PMID:19204410; 4 more
- Hoxa2 (homeobox A2): (TS23, RNA in situ) PMID:21267068; (TS27, RT-PCR) PMID:19204410; 6 more
- Hoxa3: (TS19, RT-PCR) PMID:9415485; (TS26, RT-PCR) PMID:19204410; 7 more
- Hoxa4: (TS21, northern) PMID:9415485; (TS22, RT-PCR) PMID:19204410; 16 more
- Hoxa5: (TS25, northern) PMID:11053021; (TS24, northern) PMID:7909996; 40 more
- Hoxa6: (TS27, RT-PCR) PMID:19204410; (TS24, RT-PCR) PMID:19204410; 4 more
- Hoxa7: (TS26, northern) PMID:9415485; (TS27, northern) PMID:9415485; 12 more
- Hoxa9: (TS22, RNA in situ) PMID:14681479; (TS24, RT-PCR) PMID:19204410; 4 more
- Hoxb1: (TS22, RT-PCR) PMID:19204410; (TS24, RT-PCR) PMID:19204410; 3 more
- Hoxb13: (TS27, RT-PCR) PMID:19204410; (TS24, RT-PCR) PMID:19204410; 3 more
- Hoxb2: (TS24, northern) PMID:1972280; (TS22, RT-PCR) PMID:19204410; 5 more
- Hoxb3: (TS26, RT-PCR) PMID:19204410; (TS20, RNA in situ) PMID:1582411; 14 more
- Hoxb3os: (TS28, RT-PCR) PMID:29716997
- Hoxb4 (homeobox B4): (TS28, northern) PMID:2463210; (TS22, northern) PMID:9415485; 19 more
- Hoxb5: (TS24, northern) PMID:7909996; (TS22, RT-PCR) PMID:30348760; 36 more
- Hoxb6: (TS26, RT-PCR) PMID:19204410; (TS25, northern) PMID:9415485; 17 more
- Hoxb7: (TS25, RT-PCR) PMID:9108390; (TS22, northern) PMID:9415485; 15 more
- Hoxb8: (TS26, RT-PCR) PMID:19204410; (TS28, RT-PCR) PMID:19204410; 8 more
- Hoxb9: (TS24, RT-PCR) PMID:19204410; (TS22, RT-PCR) PMID:19204410; 3 more
- Hoxc10: (TS22, RT-PCR) PMID:19204410; (TS27, RT-PCR) PMID:19204410; 4 more
- Hoxc11: (TS27, RT-PCR) PMID:19204410; (TS28, RT-PCR) PMID:19204410; 3 more
- Hoxc12: (TS28, RT-PCR) PMID:19204410; (TS26, RT-PCR) PMID:19204410; 3 more
- Hoxc13 (homeobox C13): (TS27, RT-PCR) PMID:19204410; (TS26, RT-PCR) PMID:19204410; 3 more
- Hoxc4: (TS27, RT-PCR) PMID:19204410; (TS22, RT-PCR) PMID:19204410; 4 more
- Hoxc5: (TS28, RT-PCR) PMID:30348760; (TS28, RT-PCR) PMID:19204410; 10 more
- Hoxc6: (TS28, RT-PCR); (TS28, RT-PCR) PMID:19204410; 5 more
- Hoxc8: (TS28, RT-PCR); (TS28, RT-PCR) PMID:19204410; 4 more
- Hoxc9: (TS28, RT-PCR) PMID:19204410; (TS19, RT-PCR) PMID:19998061; 8 more
- Hoxd1: (TS28, RT-PCR) PMID:19204410; (TS22, RT-PCR) PMID:19204410; 3 more
- Hoxd10: (TS24, RT-PCR) PMID:19204410; (TS27, RT-PCR) PMID:19204410; 3 more
- Hoxd11: (TS22, RNA in situ) PMID:14681479; (TS26, RT-PCR) PMID:19204410; 4 more
- Hoxd12: (TS26, RT-PCR) PMID:19204410; (TS28, RT-PCR) PMID:19204410; 3 more
- Hoxd13: (TS22, RT-PCR) PMID:19204410; (TS28, RT-PCR) PMID:19204410; 3 more
- Hoxd3: (TS27, RT-PCR) PMID:19204410; (TS22, RT-PCR) PMID:19204410; 4 more
- Hoxd3os1: (TS28, RT-PCR) PMID:29716997
- Hoxd4: (TS24, RT-PCR) PMID:19204410; (TS17, RNA in situ) PMID:2576400; 5 more
- Hoxd8: (TS28, RT-PCR) PMID:19204410; (TS27, RT-PCR) PMID:19204410; 3 more
- Hoxd9 (homeobox D9): (TS22, RT-PCR) PMID:19204410; (TS27, RT-PCR) PMID:19204410; 4 more
- Hp: (TS20, RT-PCR) PMID:9300815; (TS28, northern) PMID:9300815; 6 more
